# RPMI 2650

Organism: Homo sapiens
Source: Harmonizome dataset Klijn et al., Nat. Biotechnol., 2015 Cell Line Gene Mutation Profiles
Set type: cell line
Association: gene-cell line associations by mutation of gene in cell line
Measurement: single nucleotide polymorphism by microarray

Human nasal septum squamous cell carinoma cell line; established from the pleural effusion of a 52-year-old man with anaplastic squamous cell carcinoma of the nasal septum in 1962. (BRENDA Tissue and Enzyme Source Ontology, BTO_0004205)

Genes (71):
AKIRIN1, ANKRD44, ANOS1, APC, ARHGEF7, ARSD, ATF5, ATP6V0A1, CAPRIN1, CCDC159, CDH22, CLSTN3, CLTA, DIPK1B, DNAJC10, DOK3, DPP8, EFCAB3, EIF3CL, ESYT2, EVC2, EXOC4, GSDMB, IFIT1B, IPO5,
KIF13B, KIF4B, KRT75, LOC388849, LRIG1, MALT1, MARVELD1, MED19, MORN1, MROH1, NBEAL2, NFRKB, NUP153, PCDHGA9, PGM1, PLA2G4F, PML, PRDM10, PRPF40B, PRRC2C, RARRES1, RDH12, RHOBTB2, RNF123, RPUSD3,
RTTN, SELENOV, SEMA3F, SLC44A1, SMG5, SRBD1, SREBF2, STARD9, STK11, SUGP2, SUZ12, TBC1D16, TNRC6B, TSHZ1, TTN, USP48, VPS39, WFS1, ZFY, ZNF280A, ZNF77
